Organism: Homo sapiens
Source: miEAA, miRPathDB GO Biological process mature

microRNAs (15):
- hsa-miR-1-3p
- hsa-miR-139-5p
- hsa-miR-15a-5p
- hsa-miR-15b-5p
- hsa-miR-16-5p
- hsa-miR-17-5p
- hsa-miR-195-5p
- hsa-miR-22-3p
- hsa-miR-26a-5p
- hsa-miR-422a
- hsa-miR-497-5p
- hsa-miR-615-3p
- hsa-miR-6789-5p
- hsa-miR-877-5p
- hsa-miR-93-5p

microRNA set: positive regulation of viral life cycle
